Atg8-family ligase activity
Xenopus tropicalis, Gene Ontology annotations

Catalysis of the covalent attachment of the ubiquitin-like protein Atg8 family modifier to phosphatidylethanolamine or phosphatidylserine on a membrane.

Identifier: GO:0019776
Synonyms: APG8 ligase activity; Atg8-like ligase activity
Parent terms: is a ubiquitin-like protein ligase activity
Aspect: molecular function
Evidence codes: IBA biological aspect of ancestor; ISS sequence or structural similarity

Genes annotated directly (3):
- atg12 (autophagy related 12): contributes to, IBA
- atg3 (autophagy related 3): enables, ISS
- atg5 (autophagy related 5): contributes to, IBA
